COUP-TF, HNF-4
Homo sapiens, Harmonizome dataset MotifMap Predicted Transcription Factor Targets

Set type: transcription factor
Association: target gene-transcription factor associations predicted using known transcription factor binding site motifs
Measurement: association by computational motif search

Genes (66):
ADPGK-AS1 MRPL4 FUS PRDM16 ATXN7 MIR3193 ZBTB33 SPEG DDX41 WDR7 SMYD5 SNRNP70 SYNGR4 PRKCD FAM170A STK11 SHFL LTBR PAK4 FGF4 RREB1 ARHGEF2 EFNB1 GBF1 POU5F1
EPHB6 PPM1G TBC1D22A TNFAIP1 APOC3 DENND1B CNOT9 XKR7 ATOSB DNAI1 SLC25A25 CSRNP3 SNORA37 SKIC2 FDX2 HNF1A UNC5C MYO1C VARS1 TNNC1 RPL34 RBM24 SIRT2 SEPTIN1 CORO1A
UPP2 SULF1 RBMX L1CAM PAX7 MDK SYT14 FOXS1 RAB11FIP4 ZBTB40 DIS3L SEC24C ALPK1 NOP2 GOLGA4 FGF14-AS2
